# normal cell cycle regulation during cellular response to ionizing radiation

Organism: Schizosaccharomyces pombe
Source: PomBase single-locus phenotype annotations

A cellular response phenotype observed in the vegetative growth phase of the life cycle in which the regulation of the mitotic cell cycle in response to ionizing radiation is normal (i.e. indistinguishable from wild type). Normally, cell cycle progression is slowed or arrested transiently following exposure to ionizing radiation.

Genes whose perturbation gives this phenotype (15):
- mik1 (M phase inhibitor protein kinase Mik1): mik1delta (deletion, microscopy) PMID:1549179
- cut12 (protein Cut12): cut12.s11 (amino_acid_mutation, Not assayed or wild type, microscopy) PMID:1549179
- nbs1 (Mre11 complex BRCT domain subunit Nbs1): nbs1delta (deletion, Flow cytometry data) PMID:12944482
- rad26 (ATR checkpoint kinase regulatory subunit Rad26): rad26+ (wild_type, Knockdown, microscopy) PMID:10559981
- rad17 (RFC-like checkpoint protein Rad17): rad17-K118R (amino_acid_mutation, Not assayed or wild type, cell growth assay) PMID:8846774; rad17-E198A (amino_acid_mutation, Not assayed or wild type, cell growth assay) PMID:8846774; rad17-K75A (amino_acid_mutation, Not assayed or wild type, cell growth assay) PMID:8846774
- set1 (histone H3-K4 methyltransferase Set1): set1::Kan (disruption, Null, microscopy) PMID:12589755
- rad4 (BRCT domain protein Rad4): cut5-T401 (amino_acid_mutation, Not assayed or wild type, cell growth assay) PMID:7957098
- cdr1 (serine/threonine protein kinase (NIM1 family) Cdr1/Nim1): cdr1-76 (unknown, Not assayed or wild type, microscopy) PMID:1549179
- bir1 (survivin Bir1): cut17-275 (amino_acid_mutation, Not assayed or wild type, Flow cytometry data) PMID:11554922
- cdc13 (G2/M B-type cyclin Cdc13): cdc13-245 (amino_acid_mutation, Not assayed or wild type, microscopy) PMID:12023299
- cdr2 (serine/threonine protein kinase Cdr2): cdr2-96 (unknown, Not assayed or wild type, microscopy) PMID:1549179
- rad50 (DNA repair protein Rad50): rad50delta (deletion, Flow cytometry data) PMID:12944482
- srs2 (UvrD subfamily ATP-dependent DNA helicase): srs2delta (deletion, microscopy) PMID:19205745
- mre11 (Mre11 nuclease): mre11delta (deletion, Flow cytometry data) PMID:12944482
- cdc2 (cyclin-dependent protein kinase Cdk1/Cdc2): cdc2-3w (amino_acid_mutation, Not assayed or wild type, microscopy) PMID:1549179

Further genes annotated to more specific terms (4):
ctp1 hus5 rad57 ssb1

Identifier: FYPO:0001927
Synonyms: normal cell cycle delay following ionizing radiation; normal cell cycle regulation during cellular response to ionizing radiation during vegetative growth; normal cell cycle regulation in response to ionizing radiation; normal mitotic cell cycle regulation during cellular response to ionizing radiation
Parent terms: is a normal regulation of mitotic cell cycle
Child terms with annotated genes: normal mitotic DNA damage checkpoint during cellular response to ionizing radiation (6); normal cell cycle regulation during cellular response to ionizing radiation during mitotic G2 phase (1)
